Organism: Homo sapiens
Source: Human Reference Atlas ASCT+B tables
Organ: allen brain
References: Siletti, Kimberly et al. 2022. "Transcriptomic diversity of cell types across the adult human brain." bioRxiv. https://doi.org/10.1101/2022.10.12.511898; https://doi.org/10.1101/2022.10.12.511898

Gene markers (5):
ADAMTSL1, NPFFR2, RP11-154H17.1, SEMA3C, MEIS1

Cell type: EMSN_228, allen brain
Located in: gray matter of forebrain
